# thrombocytopenia-absent radius syndrome

Organism: Xenopus tropicalis
Source: Alliance of Genome Resources disease annotations
Evidence codes: IEA electronic annotation

A chromosomal deletion syndrome that is characterized by absence of the radius bone and platelet deficiency and bilateral absence of the radii with the presence of both thumbs and generally transient thrombocytopenia (less than 50 platelets/nL) and that has material basis in compound heterozygosity for a rare null mutation involving the RBM8A gene on chromosome 1q12 on 1 allele and 1 of 2 low-frequency noncoding single-nucleotide polymorphisms in RBM8A on the other.

Associated genes (1):
- rbm8a (RNA binding motif protein 8A): implicated via orthology, IEA based on RBM8A (Hsa)

Identifier: DOID:14699
Synonyms: absent radii and thrombocytopenia; chromosome 1q21.1 deletion syndrome, 200-Kb; radial aplasia-amegakaryocytic thrombocytopenia; radial aplasia-thrombocytopenia syndrome; TAR; TAR syndrome
Parent terms: is a autosomal recessive disease; is a chromosomal deletion syndrome; is a thrombocytopenia; is a Congenital Upper Extremity Deformities
